# SP2 (Sp2 transcription factor) (part 3 of 6)

Organism: Homo sapiens
Source: GTRD 20.06
Method: at least one ChIP-seq meta-cluster of the factor in the promoter, -1000 to +100 bp from the transcription start site

Bound genes, continued:
ENSG00000259424, ENSG00000259425, ENSG00000259467, ENSG00000259522, ENSG00000259577, ENSG00000259595, ENSG00000259609, ENSG00000259642, ENSG00000259655, ENSG00000259685, ENSG00000259687, ENSG00000259700, ENSG00000259753, ENSG00000259774, ENSG00000259784, ENSG00000259788, ENSG00000259826, ENSG00000259827, ENSG00000259843, ENSG00000259863, ENSG00000259867, ENSG00000259910, ENSG00000259943, ENSG00000259984, ENSG00000260000,
ENSG00000260007, ENSG00000260018, ENSG00000260081, ENSG00000260093, ENSG00000260101, ENSG00000260123, ENSG00000260148, ENSG00000260170, ENSG00000260213, ENSG00000260219, ENSG00000260233, ENSG00000260274, ENSG00000260282, ENSG00000260285, ENSG00000260342, ENSG00000260352, ENSG00000260403, ENSG00000260404, ENSG00000260430, ENSG00000260443, ENSG00000260469, ENSG00000260475, ENSG00000260488, ENSG00000260493, ENSG00000260519,
ENSG00000260526, ENSG00000260565, ENSG00000260572, ENSG00000260608, ENSG00000260641, ENSG00000260657, ENSG00000260669, ENSG00000260714, ENSG00000260729, ENSG00000260735, ENSG00000260742, ENSG00000260774, ENSG00000260776, ENSG00000260778, ENSG00000260782, ENSG00000260806, ENSG00000260870, ENSG00000260874, ENSG00000260899, ENSG00000260924, ENSG00000260927, ENSG00000260992, ENSG00000261002, ENSG00000261029, ENSG00000261067,
ENSG00000261071, ENSG00000261147, ENSG00000261202, ENSG00000261215, ENSG00000261220, ENSG00000261242, ENSG00000261303, ENSG00000261348, ENSG00000261416, ENSG00000261420, ENSG00000261423, ENSG00000261427, ENSG00000261431, ENSG00000261459, ENSG00000261485, ENSG00000261487, ENSG00000261514, ENSG00000261553, ENSG00000261574, ENSG00000261595, ENSG00000261691, ENSG00000261717, ENSG00000261793, ENSG00000261832, ENSG00000261884,
ENSG00000261886, ENSG00000262074, ENSG00000262099, ENSG00000262294, ENSG00000262304, ENSG00000262420, ENSG00000262434, ENSG00000262481, ENSG00000262583, ENSG00000262587, ENSG00000262633, ENSG00000262660, ENSG00000262703, ENSG00000262879, ENSG00000262903, ENSG00000263020, ENSG00000263063, ENSG00000263212, ENSG00000263293, ENSG00000263307, ENSG00000263620, ENSG00000263627, ENSG00000263709, ENSG00000263809, ENSG00000263884,
ENSG00000263917, ENSG00000263934, ENSG00000263963, ENSG00000264029, ENSG00000264070, ENSG00000264148, ENSG00000264300, ENSG00000264538, ENSG00000264545, ENSG00000264589, ENSG00000264668, ENSG00000264772, ENSG00000264834, ENSG00000264860, ENSG00000264920, ENSG00000265008, ENSG00000265028, ENSG00000265179, ENSG00000265257, ENSG00000265342, ENSG00000265451, ENSG00000265690, ENSG00000265818, ENSG00000265888, ENSG00000265916,
ENSG00000266013, ENSG00000266036, ENSG00000266202, ENSG00000266473, ENSG00000266673, ENSG00000266824, ENSG00000266865, ENSG00000266904, ENSG00000266913, ENSG00000266929, ENSG00000266933, ENSG00000266950, ENSG00000266969, ENSG00000267001, ENSG00000267002, ENSG00000267022, ENSG00000267047, ENSG00000267059, ENSG00000267110, ENSG00000267120, ENSG00000267121, ENSG00000267140, ENSG00000267144, ENSG00000267147, ENSG00000267148,
ENSG00000267173, ENSG00000267174, ENSG00000267179, ENSG00000267188, ENSG00000267191, ENSG00000267228, ENSG00000267261, ENSG00000267265, ENSG00000267268, ENSG00000267278, ENSG00000267280, ENSG00000267282, ENSG00000267314, ENSG00000267321, ENSG00000267322, ENSG00000267334, ENSG00000267340, ENSG00000267360, ENSG00000267375, ENSG00000267383, ENSG00000267395, ENSG00000267416, ENSG00000267422, ENSG00000267426, ENSG00000267432,
ENSG00000267472, ENSG00000267475, ENSG00000267477, ENSG00000267506, ENSG00000267519, ENSG00000267530, ENSG00000267532, ENSG00000267552, ENSG00000267581, ENSG00000267582, ENSG00000267598, ENSG00000267629, ENSG00000267658, ENSG00000267662, ENSG00000267699, ENSG00000267706, ENSG00000267737, ENSG00000267740, ENSG00000267750, ENSG00000267751, ENSG00000267760, ENSG00000267778, ENSG00000267827, ENSG00000267852, ENSG00000267858,
ENSG00000267905, ENSG00000267952, ENSG00000268061, ENSG00000268107, ENSG00000268133, ENSG00000268163, ENSG00000268173, ENSG00000268230, ENSG00000268266, ENSG00000268361, ENSG00000268364, ENSG00000268400, ENSG00000268510, ENSG00000268643, ENSG00000268744, ENSG00000268750, ENSG00000268790, ENSG00000268858, ENSG00000268870, ENSG00000268889, ENSG00000268975, ENSG00000269026, ENSG00000269038, ENSG00000269054, ENSG00000269107,
ENSG00000269110, ENSG00000269139, ENSG00000269303, ENSG00000269307, ENSG00000269388, ENSG00000269473, ENSG00000269476, ENSG00000269514, ENSG00000269516, ENSG00000269533, ENSG00000269546, ENSG00000269547, ENSG00000269590, ENSG00000269646, ENSG00000269749, ENSG00000269755, ENSG00000269859, ENSG00000269921, ENSG00000269961, ENSG00000269968, ENSG00000270024, ENSG00000270090, ENSG00000270136, ENSG00000270149, ENSG00000270177,
ENSG00000270249, ENSG00000270316, ENSG00000270332, ENSG00000270344, ENSG00000270419, ENSG00000270504, ENSG00000270562, ENSG00000270604, ENSG00000270607, ENSG00000270673, ENSG00000270761, ENSG00000270775, ENSG00000270876, ENSG00000270982, ENSG00000271002, ENSG00000271022, ENSG00000271040, ENSG00000271099, ENSG00000271119, ENSG00000271192, ENSG00000271200, ENSG00000271335, ENSG00000271361, ENSG00000271380, ENSG00000271474,
ENSG00000271538, ENSG00000271576, ENSG00000271698, ENSG00000271707, ENSG00000271741, ENSG00000271784, ENSG00000271849, ENSG00000271853, ENSG00000271855, ENSG00000271857, ENSG00000271888, ENSG00000271938, ENSG00000271949, ENSG00000271991, ENSG00000272057, ENSG00000272068, ENSG00000272081, ENSG00000272086, ENSG00000272104, ENSG00000272139, ENSG00000272145, ENSG00000272146, ENSG00000272162, ENSG00000272172, ENSG00000272192,
ENSG00000272195, ENSG00000272205, ENSG00000272269, ENSG00000272273, ENSG00000272277, ENSG00000272384, ENSG00000272410, ENSG00000272438, ENSG00000272459, ENSG00000272476, ENSG00000272502, ENSG00000272523, ENSG00000272524, ENSG00000272525, ENSG00000272556, ENSG00000272562, ENSG00000272617, ENSG00000272619, ENSG00000272645, ENSG00000272647, ENSG00000272657, ENSG00000272662, ENSG00000272663, ENSG00000272677, ENSG00000272679,
ENSG00000272692, ENSG00000272693, ENSG00000272721, ENSG00000272734, ENSG00000272741, ENSG00000272752, ENSG00000272762, ENSG00000272772, ENSG00000272822, ENSG00000272853, ENSG00000272869, ENSG00000272888, ENSG00000272894, ENSG00000272896, ENSG00000272916, ENSG00000272931, ENSG00000272933, ENSG00000272969, ENSG00000272980, ENSG00000272994, ENSG00000273004, ENSG00000273015, ENSG00000273025, ENSG00000273046, ENSG00000273047,
ENSG00000273049, ENSG00000273062, ENSG00000273066, ENSG00000273084, ENSG00000273106, ENSG00000273129, ENSG00000273154, ENSG00000273155, ENSG00000273167, ENSG00000273179, ENSG00000273184, ENSG00000273189, ENSG00000273217, ENSG00000273249, ENSG00000273269, ENSG00000273270, ENSG00000273297, ENSG00000273299, ENSG00000273340, ENSG00000273341, ENSG00000273345, ENSG00000273432, ENSG00000273472, ENSG00000273537, ENSG00000273654,
ENSG00000273674, ENSG00000273677, ENSG00000273724, ENSG00000273734, ENSG00000273796, ENSG00000273812, ENSG00000274020, ENSG00000274086, ENSG00000274259, ENSG00000274269, ENSG00000274322, ENSG00000274396, ENSG00000274430, ENSG00000274547, ENSG00000274605, ENSG00000274760, ENSG00000274775, ENSG00000274798, ENSG00000274864, ENSG00000274874, ENSG00000274915, ENSG00000274922, ENSG00000274934, ENSG00000275038, ENSG00000275198,
ENSG00000275294, ENSG00000275437, ENSG00000275468, ENSG00000275559, ENSG00000275589, ENSG00000275613, ENSG00000275630, ENSG00000275645, ENSG00000275646, ENSG00000275674, ENSG00000276087, ENSG00000276089, ENSG00000276100, ENSG00000276116, ENSG00000276185, ENSG00000276302, ENSG00000276496, ENSG00000276538, ENSG00000276609, ENSG00000276670, ENSG00000276771, ENSG00000276784, ENSG00000276805, ENSG00000276958, ENSG00000276991,
ENSG00000277013, ENSG00000277072, ENSG00000277108, ENSG00000277142, ENSG00000277324, ENSG00000277444, ENSG00000277460, ENSG00000277496, ENSG00000277502, ENSG00000277511, ENSG00000277524, ENSG00000277602, ENSG00000277694, ENSG00000277718, ENSG00000277782, ENSG00000277830, ENSG00000277922, ENSG00000277966, ENSG00000278013, ENSG00000278020, ENSG00000278039, ENSG00000278050, ENSG00000278144, ENSG00000278200, ENSG00000278217,
ENSG00000278404, ENSG00000278822, ENSG00000278918, ENSG00000278922, ENSG00000278952, ENSG00000278966, ENSG00000278982, ENSG00000278993, ENSG00000278998, ENSG00000279036, ENSG00000279048, ENSG00000279073, ENSG00000279075, ENSG00000279086, ENSG00000279093, ENSG00000279114, ENSG00000279119, ENSG00000279136, ENSG00000279140, ENSG00000279161, ENSG00000279174, ENSG00000279198, ENSG00000279212, ENSG00000279227, ENSG00000279257,
ENSG00000279259, ENSG00000279283, ENSG00000279306, ENSG00000279329, ENSG00000279369, ENSG00000279393, ENSG00000279407, ENSG00000279422, ENSG00000279444, ENSG00000279446, ENSG00000279491, ENSG00000279539, ENSG00000279583, ENSG00000279584, ENSG00000279601, ENSG00000279605, ENSG00000279610, ENSG00000279613, ENSG00000279617, ENSG00000279641, ENSG00000279673, ENSG00000279689, ENSG00000279691, ENSG00000279692, ENSG00000279753,
ENSG00000279767, ENSG00000279781, ENSG00000279791, ENSG00000279799, ENSG00000279827, ENSG00000279840, ENSG00000279865, ENSG00000279901, ENSG00000279988, ENSG00000280032, ENSG00000280040, ENSG00000280046, ENSG00000280087, ENSG00000280122, ENSG00000280129, ENSG00000280132, ENSG00000280138, ENSG00000280160, ENSG00000280161, ENSG00000280177, ENSG00000280186, ENSG00000280187, ENSG00000280194, ENSG00000280222, ENSG00000280229,
ENSG00000280233, ENSG00000280247, ENSG00000280265, ENSG00000280277, ENSG00000280287, ENSG00000280303, ENSG00000280331, ENSG00000280351, ENSG00000280354, ENSG00000280414, ENSG00000280417, ENSG00000280426, ENSG00000280440, ENSG00000280530, ENSG00000280571, ENSG00000280607, ENSG00000280671, ENSG00000280717, ENSG00000280734, ENSG00000280778, ENSG00000280893, ENSG00000280987, ENSG00000281010, ENSG00000281126, ENSG00000281311,
ENSG00000281348, ENSG00000281501, ENSG00000282278, ENSG00000282381, ENSG00000282527, ENSG00000282682, ENSG00000282827, ENSG00000282836, ENSG00000282840, ENSG00000282870, ENSG00000282988, ENSG00000282996, ENSG00000283108, ENSG00000283143, ENSG00000283151, ENSG00000283189, ENSG00000283196, ENSG00000283201, ENSG00000283208, ENSG00000283224, ENSG00000283233, ENSG00000283251, ENSG00000283269, ENSG00000283321, ENSG00000283332,
ENSG00000283352, ENSG00000283403, ENSG00000283411, ENSG00000283430, ENSG00000283485, ENSG00000283515, ENSG00000283528, ENSG00000283549, ENSG00000283563, ENSG00000283580, ENSG00000283590, ENSG00000283619, ENSG00000283627, ENSG00000283635, ENSG00000283663, ENTPD1, ENTPD1-AS1, ENTPD2, ENTPD3-AS1, ENTPD4, ENTPD5, ENTPD6, ENTPD7, ENTPD8, ENTR1,
ENTREP2, ENTREP3, ENY2, EOGT, EOLA1, EOLA1-DT, EOLA2, EOLA2-DT, EOMES, EP300, EP300-AS1, EP400, EP400P1, EPAS1, EPB41, EPB41L1, EPB41L2, EPB41L3, EPB41L4A, EPB41L4A-DT, EPB41L4B, EPB41L5, EPC1, EPC1-AS1, EPC2,
EPCAM, EPCIP-AS1, EPDR1, EPG5, EPHA10, EPHA2, EPHA4, EPHA6, EPHA7, EPHB1, EPHB3, EPHB4, EPHB6, EPHX1, EPHX2, EPM2A, EPM2A-DT, EPM2AIP1, EPN1, EPN2, EPN3, EPOR, EPPK1, EPRS1, EPS15,
EPS15-AS1, EPS15L1, EPS8, EPS8L1, EPS8L2, ERAL1, ERAP1, ERBB2, ERBB3, ERBB4, ERBIN, ERC1, ERC2, ERCC1, ERCC2, ERCC3, ERCC5, ERCC6, ERCC6L, ERCC6L2, ERCC6L2-AS1, ERCC8, ERF, ERG, ERG28,
ERGIC1, ERGIC2, ERGIC3, ERH, ERI1, ERI2, ERI3, ERICH1, ERICH5, ERICH6, ERICH6-AS1, ERLEC1, ERLIN2, ERMAP, ERMARD, ERMP1, ERN1, ERO1A, ERO1B, ERP29, ERP44, ERRFI1, ERV3-1, ERVK3-1, ERVMER34-1,
ESAM, ESAM-AS1, ESCO1, ESCO2, ESD, ESF1, ESM1, ESPL1, ESPN, ESPNL, ESR2, ESRP2, ESRRA, ESRRB, ESS2, ESYT1, ESYT2, ETAA1, ETF1, ETFA, ETFB, ETFBKMT, ETFDH, ETFRF1, ETHE1,
ETNK1, ETNK1-DT, ETNK2, ETS1, ETS2, ETV1, ETV2, ETV3, ETV4, ETV5, ETV6, EVA1A, EVA1B, EVA1C, EVC, EVI5, EVI5L, EVL, EVPL, EWSAT1, EWSR1, EXD1, EXD2, EXD3, EXO1,
EXO5, EXOC1, EXOC1L, EXOC2, EXOC3, EXOC3L1, EXOC3L4, EXOC4, EXOC5, EXOC6B, EXOC7, EXOC8, EXOG, EXOSC1, EXOSC10, EXOSC2, EXOSC3, EXOSC4, EXOSC5, EXOSC6, EXOSC7, EXOSC8, EXPH5, EXT1, EXT2,
EXTL2, EXTL3, EXTL3-AS1, EYA2, EYA3, EYA4, EZH1, EZH2, EZR, F10, F11R, F12, F2, F2RL1, F3, F8, FA2H, FAABTP, FAAH, FAAP100, FAAP20, FAAP24, FABP3, FABP5, FABP5P3,
FADD, FADS1, FADS2, FADS3, FAF1, FAF2, FAH, FAHD1, FAHD2A, FAHD2B, FAIM2, FALEC, FAM107B, FAM110A, FAM110B, FAM110C, FAM110D, FAM111A, FAM111A-DT, FAM111B, FAM114A1, FAM114A2, FAM117A, FAM117B, FAM120A,
FAM120AOS, FAM120B, FAM120C, FAM124A, FAM131A, FAM131B, FAM131B-AS2, FAM131C, FAM133A, FAM133B, FAM135A, FAM135A-AS1, FAM13A, FAM13B, FAM13C, FAM149A, FAM149B1, FAM151B, FAM151B-DT, FAM156A, FAM161A, FAM161B, FAM162A, FAM167A, FAM168A,
FAM168B, FAM169BP, FAM171A2, FAM171B, FAM174A, FAM174A-DT, FAM174B, FAM174C, FAM181B, FAM184A, FAM185A, FAM186A, FAM187A, FAM193A, FAM193B, FAM199X, FAM204A, FAM20B, FAM20C, FAM216A, FAM217B, FAM218A, FAM219A, FAM219B, FAM21EP,
FAM220A, FAM221A, FAM221B, FAM222A, FAM222B, FAM227A, FAM227B, FAM228B, FAM234A, FAM241A, FAM241B, FAM24B, FAM32A, FAM3A, FAM3C, FAM43A, FAM43B, FAM47E, FAM50A, FAM50B, FAM53A, FAM66C, FAM76A, FAM76B, FAM78A,
FAM78B, FAM81A, FAM86B1, FAM86B2, FAM86B2-DT, FAM86B3P, FAM86C1P, FAM86C2P, FAM86DP, FAM86EP, FAM86FP, FAM86GP, FAM86HP, FAM86JP, FAM86KP, FAM86MP, FAM89A, FAM89B, FAM8A1, FAM91A1, FAM9B, FAN1, FANCA, FANCB, FANCD2,
FANCE, FANCG, FANCI, FANCL, FANCM, FANK1, FAR1, FAR2, FARP1, FARP2, FARS2, FARSA, FARSB, FAS, FASN, FASTK, FASTKD1, FASTKD3, FASTKD4, FASTKD5, FAT1, FAT4, FAU, FAXC, FAXDC2,
FBF1, FBH1, FBL, FBLIM1, FBLL1, FBLN1, FBLN5, FBN1, FBN1-DT, FBN2, FBN3, FBRS, FBRSL1, FBXL12, FBXL13, FBXL14, FBXL15, FBXL16, FBXL17, FBXL18, FBXL19, FBXL19-AS1, FBXL2, FBXL20, FBXL3,
FBXL4, FBXL5, FBXL6, FBXL7, FBXL8, FBXL9P, FBXO10, FBXO11, FBXO15, FBXO16, FBXO17, FBXO2, FBXO21, FBXO22, FBXO24, FBXO25, FBXO27, FBXO28, FBXO3, FBXO30, FBXO31, FBXO32, FBXO33, FBXO34, FBXO34-AS1,
FBXO36, FBXO38, FBXO4, FBXO41, FBXO42, FBXO45, FBXO46, FBXO47, FBXO48, FBXO5, FBXO6, FBXO7, FBXO8, FBXO9, FBXW11, FBXW2, FBXW4, FBXW5, FBXW7, FBXW8, FBXW9, FCF1, FCGRT, FCHO1, FCHO2,
FCHSD1, FCHSD2, FDFT1, FDPS, FDX1, FDX2, FDXACB1, FDXR, FECH, FEM1A, FEM1B, FEM1C, FEN1, FENDRR, FER, FERMT2, FERMT3, FERRY3, FES, FEZF1, FEZF1-AS1, FGD1, FGD2, FGD3, FGD4,
FGD5-AS1, FGD6, FGF11, FGF12, FGF12-AS2, FGF13, FGF13-AS1, FGF17, FGF18, FGF19, FGF2, FGF22, FGF5, FGF8, FGF9, FGFBP3, FGFR1, FGFR1OP2, FGFR2, FGFR3, FGFR4, FGFRL1, FGGY, FH, FHAD1,
FHDC1, FHIP1A, FHIP1A-DT, FHIP1B, FHIP2B, FHIT, FHL1, FHL1P1, FHL2, FHL3, FHOD1, FHOD3, FIBCD1, FIBP, FICD, FIG4, FIGN, FIGNL1, FIGNL2-DT, FIP1L1, FIRRE, FIRRM, FIS1, FITM2, FIZ1,
FJX1, FKBP10, FKBP11, FKBP14, FKBP15, FKBP1A, FKBP1B, FKBP2, FKBP3, FKBP4, FKBP5, FKBP7, FKBP8, FKBP9, FKBPL, FKRP, FLAD1, FLG-AS1, FLI1, FLII, FLJ13224, FLJ16779, FLJ30679, FLJ33534, FLJ38576,
FLNA, FLNC-AS1, FLOT1, FLOT2, FLRT3, FLT1, FLT3, FLT3LG, FLT4, FLVCR1, FLVCR1-DT, FLVCR2, FLYWCH1, FLYWCH2, FMC1, FMC1-LUC7L2, FMN1, FMN2, FMNL1, FMNL2, FMNL3, FMO4, FMO5, FMR1, FMR1-AS1,
FN1, FN3KRP, FNBP1, FNBP1L, FNBP4, FNDC11, FNDC3A, FNDC3B, FNDC4, FNDC5, FNIP1, FNIP2, FNTA, FNTB, FO704657.1, FOCAD, FOCAD-AS1, FOS, FOSB, FOSL1, FOSL2, FOXA1, FOXA2, FOXA3, FOXB1,
FOXC1, FOXC2, FOXD1, FOXD3, FOXD3-AS1, FOXF1, FOXF2, FOXG1, FOXI3, FOXJ1, FOXJ2, FOXJ3, FOXK1, FOXK2, FOXL1, FOXM1, FOXN2, FOXN3, FOXN3-AS1, FOXN4, FOXO1, FOXO1B, FOXO3, FOXO4, FOXP1,
FOXP2, FOXP4, FOXP4-AS1, FOXQ1, FOXRED1, FOXRED2, FOXS1, FPGS, FPGT, FPGT-TNNI3K, FRA10AC1, FRAS1, FRAT1, FRAT2, FREM2, FRG1, FRG1-DT, FRG1BP, FRG1CP, FRG1HP, FRMD3, FRMD3-AS1, FRMD4A, FRMD4B, FRMD5,
FRMD6, FRMD6-AS1, FRMD8, FRMPD1, FRS2, FRS3, FRY, FRYL, FSAF1, FSBP, FSCN1, FSD1, FSD1L, FSIP1, FST, FSTL1, FSTL3, FSTL4, FTCD, FTH1, FTL, FTSJ1, FTSJ3, FTX, FUBP1,
FUBP3, FUCA1, FUCA2, FUNDC1, FUNDC2, FUOM, FURIN, FUS, FUT4, FUT7, FUT8, FUZ, FXR1, FXR2, FXYD3, FXYD5, FXYD6, FXYD6-FXYD2, FXYD7, FYCO1, FYN, FYRD1, FYTTD1, FZD1, FZD2,
FZD4, FZD4-DT, FZD5, FZD7, FZD8, FZD9, FZR1, G0S2, G2E3, G3BP1, G3BP2, G6PC3, G6PD, GAA, GAB1, GAB3, GABARAP, GABARAPL1, GABARAPL2, GABBR1, GABBR2, GABPA, GABPB1, GABPB2, GABRB3,
GABRD, GABRE, GABRG3, GABRQ, GAD1, GAD2, GADD45A, GADD45B, GADD45G, GAK, GAL3ST4, GALC, GALE, GALK1, GALK2, GALM, GALNS, GALNT1, GALNT10, GALNT11, GALNT12, GALNT13, GALNT14, GALNT16, GALNT18,
GALNT2, GALNT3, GALNT4, GALNT6, GALNT7, GALNT7-DT, GALNT8, GALNT9, GALNTL5, GALR1, GALT, GAMT, GAN, GANAB, GANC, GAPDH, GAPVD1, GAR1, GAR1-DT, GAREM1, GAREM2, GARIN5A, GARNL3, GARRE1, GARS1,
GART, GAS1, GAS1RR, GAS2, GAS2L1, GAS2L3, GAS5, GAS6, GAS6-DT, GAS7, GASK1A, GATA2, GATA3, GATA3-AS1, GATA4, GATA6, GATA6-AS1, GATAD1, GATAD2A, GATAD2B, GATB, GATC, GATD1, GATD1-DT, GATD3,
GATM, GBA1, GBA1LP, GBA2, GBF1, GBX1, GBX2, GBX2-AS1, GCA, GCAT, GCC1, GCC2, GCC2-AS1, GCDH, GCFC2, GCGR, GCH1, GCHFR, GCLC, GCLM, GCN1, GCNT1, GCNT2, GCNT3, GCOM1,
GCSH, GDAP1, GDAP2, GDE1, GDF1, GDF11, GDF15, GDF5, GDF6, GDF9, GDI1, GDI2, GDPD5, GDPGP1, GEM, GEMIN2, GEMIN4, GEMIN5, GEMIN6, GEMIN7, GEMIN8, GEN1, GET1, GET3, GET4,
GFER, GFI1, GFI1B, GFM1, GFM2, GFOD1, GFOD2, GFOD3P, GFPT1, GFPT2, GFRA1, GFRA2, GFUS, GFY, GGA1, GGA2, GGA3, GGACT, GGCT, GGCX, GGH, GGN, GGNBP2, GGPS1, GGT1,
GGT7, GGTA1, GHDC, GHET1, GHITM, GHR, GID4, GID8, GIGYF2, GIHCG, GIN1, GINM1, GINS1, GINS2, GINS3, GINS4, GIPC1, GIPC2, GIPR, GIT1, GIT2, GJA1, GJA3, GJB2, GJC1,
GJC2, GK, GK5, GKAP1, GLA, GLB1, GLB1L, GLB1L2, GLB1L3, GLCCI1, GLCE, GLDC, GLE1, GLG1, GLI1, GLI2, GLI3, GLI4, GLIDR, GLIPR1L1, GLIPR1L2, GLIPR2, GLIS2, GLIS3, GLMN,
GLMP, GLO1, GLOD4, GLRA3, GLRX, GLRX2, GLRX3, GLRX5, GLS, GLS2, GLT8D1, GLT8D2, GLTC1, GLTP, GLUD1, GLUD1P2, GLUD1P3, GLUL, GLYATL1, GLYATL1-AS1, GLYCTK, GLYR1, GM2A, GMCL1, GMDS,
GMDS-DT, GMEB1, GMEB2, GMFB, GMFG, GMNC, GMNN, GMPPA, GMPPB, GMPR, GMPR2, GMPS, GNA11, GNA12, GNA13, GNA15, GNA15-DT, GNAI1, GNAI2, GNAI3, GNAL, GNAO1, GNAO1-DT, GNAQ, GNAS,
GNAS-AS1, GNAT2, GNAZ, GNB1, GNB1-DT, GNB1L, GNB2, GNB3, GNB5, GNE, GNG10, GNG12, GNG12-AS1, GNG13, GNG2, GNG4, GNG5, GNG7, GNG8, GNL1, GNL2, GNL3, GNL3L, GNMT, GNPAT,
GNPDA1, GNPNAT1, GNPTAB, GNPTG, GNRH2, GNRHR2, GNS, GOLGA1, GOLGA2, GOLGA3, GOLGA5, GOLGA6D, GOLGA6L2, GOLGA7, GOLGA7B, GOLGA7B-DT, GOLGA8B, GOLGB1, GOLIM4, GOLM1, GOLM2, GOLPH3, GOLPH3L, GOLT1B, GON4L,
GON7, GOPC, GORAB, GORAB-AS1, GORASP1, GORASP2, GOSR1, GOSR2, GOT1, GOT1-DT, GOT2, GPAA1, GPALPP1, GPAM, GPANK1, GPAT3, GPAT4, GPATCH1, GPATCH11, GPATCH2L, GPATCH3, GPATCH4, GPATCH8, GPBAR1, GPBP1,
GPBP1L1, GPC1, GPC1-AS1, GPC2, GPC3, GPC4, GPC5, GPC6, GPCPD1, GPD1, GPD1L, GPD2, GPER1, GPHN, GPHRA, GPHRB, GPI, GPKOW, GPLD1, GPM6A, GPM6B, GPN1, GPN2, GPN3, GPR107,
GPR108, GPR137, GPR137B, GPR137C, GPR146, GPR153, GPR155, GPR157, GPR158, GPR158-AS1, GPR160, GPR161, GPR162, GPR173, GPR176, GPR176-DT, GPR180, GPR19, GPR199P, GPR20, GPR3, GPR35, GPR37, GPR39, GPR6,
GPR63, GPR68, GPR78, GPR85, GPRASP2, GPRC5A, GPRC5C, GPRIN1, GPS1, GPS2, GPSM1, GPSM2, GPSM3, GPT, GPT2, GPX1, GPX3, GPX4, GRAMD1A, GRAMD1B, GRAMD1C, GRAMD2A, GRAMD2B, GRAMD4, GRB10,
GRB14, GRB2, GRB7, GREB1L, GREB1L-DT, GREP1, GRHL1, GRHPR, GRID1, GRID2IP, GRIK3, GRIN1, GRIN2A, GRINA, GRIPAP1, GRK2, GRK3, GRK3-AS1, GRK4, GRK5, GRK6, GRM2, GRM3, GRM4, GRM8,
GRN, GRPEL1, GRPEL2, GRSF1, GRTP1, GRWD1, GS1-24F4.2, GSAP, GSC, GSDMA, GSDME, GSE1, GSEC, GSK3A, GSK3B, GSK3B-DT, GSKIP, GSN, GSPT1, GSR, GSS, GSTA4, GSTCD, GSTK1, GSTM3,
GSTO1, GSTO2, GSTP1, GSTZ1, GSX1, GTF2A1, GTF2A1-AS1, GTF2A2, GTF2B, GTF2E1, GTF2E2, GTF2F1, GTF2F2, GTF2H1, GTF2H2C, GTF2H3, GTF2H4, GTF2H5, GTF2I, GTF2IP12, GTF2IP4, GTF2IRD1, GTF2IRD1P1, GTF2IRD2B, GTF3A,
GTF3C1, GTF3C2, GTF3C2-AS2, GTF3C3, GTF3C4, GTF3C5, GTPBP1, GTPBP2, GTPBP3, GTPBP4, GTPBP6, GTPBP8, GTSE1, GTSE1-DT, GTSF1, GUCD1, GUCY1A1, GUCY1A2, GUCY1B1, GUF1, GUK1, GULP1, GUSB, GUSBP1, GUSBP11,
GUSBP2, GVQW3, GXYLT1, GYG1, GYS1, GZF1, H1-2, H1-4, H1-9P, H2AC10P, H2AC11, H2AC12, H2AC13, H2AC15, H2AC16, H2AC17, H2AC20, H2AC21, H2AC25, H2AC4, H2AC6, H2AC7, H2AJ, H2AX, H2AZ1,
H2AZ2, H2AZ2-DT, H2BC10, H2BC11, H2BC12, H2BC13, H2BC15, H2BC16P, H2BC17, H2BC18, H2BC21, H2BC26, H2BC4, H2BC5, H2BC6, H2BC7, H3-3A, H3-3B, H3C1, H3C12, H3C4, H3C6, H3C9P, H4C1, H4C11,
H4C16, H4C2, H4C3, H4C4, H4C5, H4C8, H6PD, HABP4, HACD1, HACD2, HACD3, HACE1, HACL1, HACL2, HADH, HADHA, HADHB, HAGH, HAGHL, HAGLR, HAND1, HAND2, HAND2-AS1, HAP1, HAPLN3,
HAPSTR1, HAPSTR2, HAR1B, HARBI1, HARS1, HARS2, HAS2, HAS2-AS1, HAS3, HASPIN, HAT1, HAUS1, HAUS2, HAUS3, HAUS4, HAUS5, HAUS5-DT, HAUS7, HAUS8, HAVCR2, HAX1, HBA1, HBEGF, HBP1, HBS1L,
HCCS, HCCS-DT, HCFC1, HCFC1R1, HCFC2, HCG15, HCG18, HCG25, HCG27, HCG9, HCN2, HCN3, HCP5, HCRTR1, HCST, HDAC1, HDAC10, HDAC11, HDAC11-AS1, HDAC2, HDAC3, HDAC4, HDAC4-AS1, HDAC5, HDAC6,
HDAC7, HDAC9, HDDC2, HDDC3, HDGF, HDGFL2, HDGFL3, HDHD2, HDHD3, HDHD5, HDHD5-AS1, HDIP1, HDLBP, HEATR1, HEATR3, HEATR4, HEATR5A, HEATR5A-DT, HEATR5B, HEATR6, HEBP1, HEBP2, HECA, HECTD1, HECTD2,
HECTD3, HECTD4, HECW1, HECW2, HEG1, HELB, HELLS, HELQ, HELZ, HELZ2, HEMK1, HEMK2, HERC1, HERC2P2, HERC3, HERC4, HERC5, HERPUD1, HERPUD2, HERPUD2-AS1, HES1, HES2, HES4, HES6, HES7,
HEXA, HEXA-AS1, HEXD, HEXIM1, HEXIM2, HEY1, HEY2, HEY2-AS1, HEYL, HGH1, HGS, HGSNAT, HHAT, HHEX, HHIP, HHIP-AS1, HIBADH, HIBCH, HIC1, HID1, HIF1A, HIF1A-AS3, HIF1AN, HIF3A, HIGD1A,
HIGD2A, HIGD2B, HIKESHI, HILPDA, HILPDA-AS1, HINFP, HINT1, HINT2, HINT3, HIP1, HIP1R, HIPK1, HIPK1-AS1, HIPK2, HIPK3, HIRA, HIRIP3, HIST1H3B, HIVEP1, HIVEP2, HIVEP3, HJURP, HJV, HK1, HK2,
HK2-DT, HLA-A, HLA-C, HLA-DMA, HLA-DOA, HLA-DPA1, HLA-DPB1, HLA-E, HLA-F, HLA-F-AS1, HLA-L, HLCS, HLF, HLTF, HLTF-AS1, HLX, HLX-AS1, HM13, HM13-AS1, HMBOX1, HMBS, HMCES, HMCN1, HMCN2, HMG20A,
HMG20B, HMGA1, HMGA2, HMGB1, HMGB2, HMGB3, HMGB3P22, HMGCL, HMGCLL1, HMGCR, HMGCS1, HMGN1, HMGN2, HMGN3, HMGN3-AS1, HMGN4, HMGN5, HMGXB3, HMMR, HMOX1, HMOX2, HMSD, HMX1, HMX2, HMX3,
HNRNPA0, HNRNPA1, HNRNPA2B1, HNRNPA3, HNRNPAB, HNRNPC, HNRNPD, HNRNPDL, HNRNPF, HNRNPH1, HNRNPH2, HNRNPH3, HNRNPK, HNRNPL, HNRNPLL, HNRNPM, HNRNPR, HNRNPU, HNRNPUL1, HNRNPUL2, HNRNPUL2-BSCL2, HOGA1, HOMER1, HOMER2, HOMER3,
HOMEZ, HOOK1, HOOK2, HOOK3, HOTAIR, HOTAIRM1, HOXA-AS3, HOXA1, HOXA10, HOXA10-AS, HOXA10-HOXA9, HOXA11, HOXA13, HOXA3, HOXA4, HOXA5, HOXA6, HOXA9, HOXB-AS1, HOXB-AS3, HOXB13, HOXB2, HOXB3, HOXB5, HOXB6,
HOXB7, HOXB9, HOXC-AS1, HOXC-AS2, HOXC10, HOXC13, HOXC13-AS, HOXC4, HOXC5, HOXC6, HOXC9, HOXD1, HOXD10, HOXD11, HOXD13, HOXD3, HOXD8, HP1BP3, HPCA, HPCAL1, HPCAL4, HPF1, HPGD, HPN, HPRT1,
HPS1, HPS3, HPS4, HPS5, HPS6, HPSE, HR, HRAS, HRC, HRH1, HRH2, HRK, HROB, HS1BP3, HS2ST1, HS3ST1, HS3ST3A1, HS3ST3B1, HS3ST5, HS3ST6, HS6ST1, HS6ST3, HSBP1, HSBP1L1, HSCB,
HSD11B1-AS1, HSD11B1L, HSD11B2, HSD17B1-AS1, HSD17B10, HSD17B11, HSD17B12, HSD17B14, HSD17B4, HSD17B7, HSD17B7P2, HSD17B8, HSD3B7, HSD52, HSDL1, HSDL2, HSF1, HSF2, HSP90AA1, HSP90AB1, HSP90B1, HSPA12A, HSPA13, HSPA14, HSPA1A,
HSPA1B, HSPA1L, HSPA2, HSPA2-AS1, HSPA4, HSPA5, HSPA5-DT, HSPA8, HSPA9, HSPB1, HSPB6, HSPB8, HSPBAP1, HSPBP1, HSPD1, HSPE1, HSPE1-MOB4, HSPG2, HSPH1, HTATIP2, HTATSF1, HTD2, HTR3A, HTR6, HTR7P1,
HTRA1, HTRA2, HTRA3, HTT, HTT-AS, HUNK, HUS1, HUWE1, HVCN1, HYAL1, HYAL2, HYAL3, HYCC1, HYCC2, HYDIN, HYI, HYI-AS1, HYKK, HYLS1, HYOU1, HYPK, IAH1, IARS1, IARS2, IBA57,
IBA57-DT, IBTK, ICA1, ICA1L, ICAM3, ICAM4, ICAM4-AS1, ICAM5, ICE1, ICE2, ICMT, ICMT-DT, ID1, ID2, ID2-AS1, ID3, ID4, IDE, IDH1, IDH1-AS1, IDH2, IDH3A, IDH3B, IDH3G, IDI1,
IDNK, IDS, IDUA, IER2, IER3, IER3IP1, IER5, IER5L, IFFO1, IFFO2, IFI27, IFI27L1, IFI27L2, IFI30, IFI35, IFI6, IFIH1, IFITM1, IFITM10, IFITM2, IFITM3, IFNAR1, IFNAR2, IFNGR1, IFNGR2,
IFNLR1, IFRD1, IFRD2, IFT122, IFT140, IFT172, IFT20, IFT22, IFT25, IFT27, IFT43, IFT46, IFT52, IFT54, IFT56, IFT57, IFT70B, IFT74, IFT74-AS1, IFT80, IFT81, IFT88, IFTAP, IGBP1, IGDCC3,
IGDCC4, IGF1R, IGF2, IGF2BP1, IGF2BP2, IGF2BP3, IGF2R, IGFALS, IGFBP2, IGFBP5, IGFBP6, IGFLR1, IGHMBP2, IGSF11, IGSF21, IGSF3, IGSF8, IGSF9, IGSF9B, IHH, IK, IKBIP, IKBKB, IKBKB-DT, IKBKE,
IKBKG, IKZF1, IKZF2, IKZF4, IKZF5, IL10RA, IL10RB, IL11, IL11RA, IL12A, IL12A-AS1, IL12B, IL12RB2, IL13RA1, IL15RA, IL17D, IL17RA, IL17RB, IL17RC, IL17RD, IL1R1, IL1RAP, IL20, IL23A, IL27RA,
IL32, IL4I1, IL4R, IL5, IL5RA, IL6R, IL6ST, IL6ST-DT, IL7, ILDR1, ILF2, ILF3, ILF3-DT, ILK, ILKAP, ILRUN, ILRUN-AS1, IMMP1L, IMMP2L, IMMT, IMP3, IMP4, IMPA1, IMPA2, IMPACT,
IMPDH1, IMPDH2, INA, INAFM1, INAFM2, INAVA, INCA1, INCENP, INF2, ING1, ING2, ING2-DT, ING3, ING4, ING5, INHA, INHBA, INHBB, INHBE, INIP, INKA1, INKA2, INKA2-AS1, INO80, INO80B
